dopamine:sodium symporter activity
Caenorhabditis elegans, Gene Ontology annotations

Enables the transfer of a solute or solutes from one side of a membrane to the other according to the reaction: dopamine(out) + Na+(out) + Cl-(out)= dopamine(in) + Na+(in) + Cl-(in).

Identifier: GO:0005330
Synonyms: dopamine transmembrane transporter activity; dopamine:sodium:chloride symporter activity; sodium/dopamine symporter activity
Parent terms: is a monoamine transmembrane transporter activity; is a sodium:chloride symporter activity
Aspect: molecular function
Evidence codes: IBA biological aspect of ancestor; IDA direct assay

Genes annotated directly (2):
- cat-1 (Major facilitator superfamily (MFS) profile domain-containing protein): enables, IDA PMID:9870940
- dat-1 (Sodium-dependent dopamine transporter): enables, IDA PMID:15520385; IDA PMID:15992384; IDA PMID:34906999; IDA PMID:9765501; 1 more
